GO term: replication fork arrest
Species: Danio rerio
Database: Gene Ontology annotations
Description: Any process that stops, prevents, or reduces the frequency, rate or extent of DNA replication by impeding the progress of the DNA replication fork. Replication fork arrest is one of the 'quality control' processes ensuring that DNA-dependent DNA replication occurs correctly. DNA replication fork arrest during DNA-dependent DNA replication is not known to occur outside of cases where a replication error needs to be prevented or corrected.
Identifier: GO:0043111
Synonyms: negative regulation of DNA replication at replication fork barrier; replication fork blocking; replication fork stalling
Parent terms: is a DNA-templated DNA replication maintenance of fidelity; is a negative regulation of DNA-templated DNA replication
Aspect: biological process
Evidence codes: IBA biological aspect of ancestor

Genes annotated directly (2):
- timeless (timeless circadian clock): involved in, IBA
- tipin (timeless interacting protein): involved in, IBA
